# microvillus membrane

Organism: Homo sapiens
Source: Harmonizome dataset GO Cellular Component Annotations 2023
Set type: cellular component
Association: gene-cellular component associations from curated gene annotations
Measurement: association by literature curation

The portion of the plasma membrane surrounding a microvillus. (Gene Ontology, GO_0031528)

Genes (14):
- PDPN (podoplanin)
- ABCD1 (ATP binding cassette subfamily D member 1)
- SYTL1 (synaptotagmin like 1)
- CUBN (cubilin)
- CDHR2 (cadherin related family member 2)
- NHERF1 (NHERF family PDZ scaffold protein 1)
- SLC7A5 (solute carrier family 7 member 5)
- ITGB3 (integrin subunit beta 3)
- SLC6A6 (solute carrier family 6 member 6)
- SLC38A4 (solute carrier family 38 member 4)
- CDHR5 (cadherin related family member 5)
- PODXL (podocalyxin like)
- SLC7A8 (solute carrier family 7 member 8)
- ITGAV (integrin subunit alpha V)

Link: http://amigo.geneontology.org/amigo/term/GO:0031528
